# PMC6572125 F5

Organism: Homo sapiens
Source: Enrichr library PFOCR Pathways 2023
Set type: genes read from a pathway figure of a published paper
Resource: https://pfocr.wikipathways.org/

Genes (14):
- PTK2 (protein tyrosine kinase 2)
- PXN (paxillin)
- BRAF (B-Raf proto-oncogene, serine/threonine kinase)
- VCL (vinculin)
- FYN (FYN proto-oncogene, Src family tyrosine kinase)
- GIT1 (GIT ArfGAP 1)
- TLN1 (talin 1)
- PTER (phosphotriesterase related)
- UNK (unk zinc finger)
- CRKL (CRK like proto-oncogene, adaptor protein)
- SRC (SRC proto-oncogene, non-receptor tyrosine kinase)
- CDC42 (cell division cycle 42)
- EGFR (epidermal growth factor receptor)
- GRB2 (growth factor receptor bound protein 2)

Study: PMC6572125
